# positive regulation of steroid biosynthetic process

Organism: Homo sapiens
Source: Harmonizome dataset GO Biological Process Annotations 2025
Set type: biological process
Association: gene-biological process associations from curated gene annotations
Measurement: association by literature curation

Any process that increases the frequency, rate or extent of the chemical reactions and pathways resulting in the formation of steroids, compounds with a 1,2,cyclopentanoperhydrophenanthrene nucleus. (Gene Ontology, GO_0010893)

Genes (8):
ADM, STARD4, TNF, NR1D1, IFNG, FSHB, CD163L1, CHGA

Link: http://amigo.geneontology.org/amigo/term/GO:0010893
